microRNA set: TDG
Species: Homo sapiens
Database: miEAA, miRTarBase mature

microRNAs (16):
- hsa-miR-125a-5p
- hsa-miR-192-5p
- hsa-miR-1252-3p
- hsa-miR-26a-5p
- hsa-miR-29a-3p
- hsa-miR-215-5p
- hsa-miR-125b-5p
- hsa-miR-493-5p
- hsa-miR-3671
- hsa-miR-4422
- hsa-miR-4693-3p
- hsa-miR-29c-3p
- hsa-miR-6835-3p
- hsa-miR-3646
- hsa-miR-4712-3p
- hsa-miR-29b-3p
